# regulation of cardiac muscle cell membrane potential

Organism: Macaca mulatta
Source: Gene Ontology annotations
Aspect: biological process
Evidence codes: IBA biological aspect of ancestor; IEA electronic annotation

Any process that modulates the establishment or extent of a membrane potential in a cardiac muscle cell (a cardiomyocyte). A membrane potential is the electric potential existing across any membrane arising from charges in the membrane itself and from the charges present in the media on either side of the membrane.

Genes annotated directly (4):
- F6ZX97: involved in, IBA
- ATP2A2 (ATPase sarcoplasmic/endoplasmic reticulum Ca2+ transporting 2): involved in, IEA
- FXYD1 (FXYD domain containing ion transport regulator 1): involved in, IEA
- SLC8B1 (solute carrier family 8 member B1): involved in, IEA

Identifier: GO:0086036
Parent terms: is a regulation of membrane potential
